ZNF253 (zinc finger protein 253)
Homo sapiens, ChEA3 tissue library, breast

Content: genes co-expressed with the factor in samples of this tissue

Co-expressed genes (299):
NDE1P2, POU5F1B, ZNF708, CTD-2245F17.3, DLEU1, ZNF28, ZNF681, RPL23AP87, MYT1L, EFL1P1, LCA5L, HSCB, GTPBP10, INIP, ZNF567, AP006285.1, AP006285.2, ZNF791, ZNF254, CFAP97D1, RP11-567M21.3, FUT1, ORC2, ECD, ASB11,
NAP1L6P, ZNF100, ESRRAP2, RNASEL, ZNF596, ZNF321P, RP11-809N15.3, HAMP, ENPP6, CD160, THAP5, RAB33B, PHLPP2, DNAH7, RP11-58E21.1, CTD-2568A17.1, DTWD2, RP5-1198O20.5, RP11-382D8.5, ZNF724, PLA2G2C, ZNF799, FOXL2NB, ZNF250, RP11-307A17.2,
SETDB2, ZNF468, ZNF619, CLXN, RP5-961K14.2, AC013467.1, SUGT1P3, ZNF726, ATF7IP2, TIMM23B, CTC-539A10.7, AC069542.1, ELOCP33, PABIR3, BNIP3P37, SLC22A20P, RP11-644F5.10, ZNF483, SEC11A, DEPDC4, RP11-208P4.1, AMDHD1, FAM221A, RP4-701O16.5, MSANTD1,
ZNF772, SLC25A15P4, POLR2D, TSSC2, ATCAY, RP11-390M11.1, DUX4L18, SENP7, ZNF7, TYW5, DHODH, PAPOLG, CLUHP4, TBPL2, SIDT1, BBS5, RPL23AP53, ZNF765, MCM9, AC063976.7, PADI6, C20orf144, ST8SIA5, ZFP30, VSIG1,
ZNF93, ANKRD62, TAF8, ZNF616, RP11-44D5.1, ZNF525, RP11-429P3.2, TRPM7, ZNF675, AC114812.9, STK31, RP11-762H8.2, ZNF169, ZNF260, TAS2R43, HMGN2P11, EEF1GP4, PEX13, AC136289.1, AKAP5, TSLIG3C, TUNAR, CCDC186, CA14, IGHVII-20-3,
CLUHP10, PRR23D2, OR56A4, C10orf143, PRR23D1, PLA2G4C, ZNF737, RP11-252A24.2, CTD-2192J16.17, QTRT2, METTL6, FRG2EP, ZNF564, MTND4P30, SLC71A3P, NAA16, LRMDA, RP11-480I12.9, ZNF761, LAMB4, CELP, RP11-270F18.2, OR7D2, CEACAMP9, SPIN2A,
ATP5MGL, PCDHGA6, LRRC34, DPY19L3, LMNTD1, PSMD10P2, SLC6A7, RNASE10, MTCO1P25, CTC-281F24.3, FERRY3, RP11-231P20.6, ZNF714, AP000936.5, AKR1B1P8, AIMP1P1, METTL2A, RPS7P9, ZSCAN2, OTUD6A, RP11-77H9.1, RP11-849H4.2, H4C16, SLC36A2, ATP6V1G1P7,
CASP16P, RP11-359H18.2, FRG2C, GTF2IP11, ZNF490, ZNF85, MOBP, NKAPP1, BNIP3P28, DNAJA1P6, NRXN3, DACT3, SPACA6, BOLA2P2, C17orf75, RP11-365F18.3, RNF11P2, AC026248.1, MRPL50P1, NR5A2, SEPSECS, ZRANB3, NMNAT1, RP11-688D15.2, AANAT,
NCR2, KRT18P33, SLC12A2, PCDH11Y, ZNF725P, RP11-673D15.8, PTP4A1P7, AC073135.3, RP5-935K16.2, GAB4, RP11-79P5.10, CSNK1A1P3, KRT18P6, RP11-641C17.2, TRAV15, NDUFA5P9, MAS1LP1, AE000659.41, RP11-193H5.9, RIPK3, ZFP14, XXBAC-BPG13B8.11, MCM10, AL137860.1, OR9I3P,
ZNF847P, AP000641.1, CRIPTO3, DHRS4, UPRT, CCDC42, IDO2, OR52W1, IGDCC3, AC004854.5, ATP1A4, MTCYBP14, ZNF283, KCTD18, FLACC1, ABHD18, FRG2B, CCDC32, CT476828.11, CT476828.22, AIPL1, GALNTL6, AL354828.1, RP11-551L14.4, GAPDHP50,
SERPINA13P, DUSP19, AC079448.1, KRT18P22, FUT8, FBLN7, ZNF14, RP11-616M22.10, SEC14L6, FAM178B, DNAJC22, ZNF738, RP3-509I19.1, MAGEB6, CFAP263, C2CD3, IL4, ACTG1P9, TRMT2B, DRD5P1, VPS33B, POTEH, YWHAQP5, ADGRG2, ZNF430,
TCEANC2, KRTAP5-2, TANGO2, RP11-72M10.5, SYF2P2, RP11-820K3.3, KRT18P7, IFIT1P1, ZNF624, RP11-193H5.7, TCP11L2, SPIN2B, MORN4, ZNF556, ST13P15, ZNF329, ATAD2B, ZNF669, LRRC19, RP11-1109M24.14, LNX2, RNGTTP1, PUS10, TAS2R30
